GO term: ventricular cardiac muscle cell action potential
Species: Homo sapiens
Database: Gene Ontology annotations
Description: An action potential that occurs in a ventricular cardiac muscle cell.
Identifier: GO:0086005
Parent terms: is a cardiac muscle cell action potential involved in contraction
Child terms with annotated genes: membrane repolarization during ventricular cardiac muscle cell action potential (13)
Aspect: biological process
Evidence codes: IBA biological aspect of ancestor; IEA electronic annotation; IMP mutant phenotype; ISS sequence or structural similarity

Genes annotated directly (16):
- ANK2 (ankyrin 2): involved in, IMP PMID:17242276
- CAV3 (caveolin 3): involved in, IEA; ISS PMID:22879586
- GPD1L (glycerol-3-phosphate dehydrogenase 1 like): involved in, IMP PMID:17967977; IMP PMID:19666841
- KCNE1 (potassium voltage-gated channel subfamily E regulatory subunit 1): involved in, IMP PMID:9354802; IBA
- KCNE2 (potassium voltage-gated channel subfamily E regulatory subunit 2): involved in, IMP PMID:10219239; IBA
- KCNE3 (potassium voltage-gated channel subfamily E regulatory subunit 3): involved in, IBA
- KCNE4 (potassium voltage-gated channel subfamily E regulatory subunit 4): involved in, IBA
- KCNE5 (potassium voltage-gated channel subfamily E regulatory subunit 5): involved in, IMP PMID:21493962; IBA
- KCNH2 (potassium voltage-gated channel subfamily H member 2): involved in, IMP PMID:21536673
- KCNQ1 (potassium voltage-gated channel subfamily Q member 1): involved in, IMP PMID:8528244
- NEDD4L (NEDD4 like E3 ubiquitin protein ligase): involved in, ISS PMID:22879586
- PKP2 (plakophilin 2): involved in, IMP PMID:22889254
- RYR2 (ryanodine receptor 2): involved in, ISS; IEA
- SCN3B (sodium voltage-gated channel beta subunit 3): involved in, IMP PMID:20042427; IBA
- SCN5A (sodium voltage-gated channel alpha subunit 5): involved in, IMP PMID:22529811
- SNTA1 (syntrophin alpha 1): involved in, IMP PMID:18591664; IBA

Further genes annotated to more specific terms (6):
DLG1, KCND3, KCNJ3, KCNJ5, KCNJ8, SCN2B
